Organism: Homo sapiens
Source: Comparative Toxicogenomics Database

Marker or mechanism genes (118):
- ABL1 (ABL proto-oncogene 1, non-receptor tyrosine kinase): PMID 21472143
- ACE (angiotensin I converting enzyme): PMID 21552421
- AKT1 (AKT serine/threonine kinase 1): PMID 33129824
- AKT2 (AKT serine/threonine kinase 2): PMID 33129824
- ALOX12B (arachidonate 12-lipoxygenase, 12R type): PMID 30258081
- ALOX5 (arachidonate 5-lipoxygenase): PMID 30258081
- APC (APC regulator of Wnt signaling pathway): PMID 15639718, 9111214
- APOA1 (apolipoprotein A1): PMID 15378696
- APOE (apolipoprotein E): PMID 20430468
- ARID1A (AT-rich interaction domain 1A): PMID 22484628
- AZGP1 (alpha-2-glycoprotein 1, zinc-binding): PMID 18978557
- BCL2 (BCL2 apoptosis regulator): PMID 21472143
- BIRC5 (baculoviral IAP repeat containing 5): PMID 26432044
- CA1 (carbonic anhydrase 1): PMID 15378696
- CA2 (carbonic anhydrase 2): PMID 15378696
- CASP8 (caspase 8): PMID 21472143
- CCN2 (cellular communication network factor 2): PMID 21552421
- CCND1 (cyclin D1): PMID 26432044
- CDKN1C (cyclin dependent kinase inhibitor 1C): PMID 21552421
- CDKN2A (cyclin dependent kinase inhibitor 2A): PMID 20135361
- CEACAM1 (CEA cell adhesion molecule 1): PMID 21552421
- CEBPB (CCAAT enhancer binding protein beta): PMID 34973135
- CKB (creatine kinase B): PMID 15378696
- CTNNB1 (catenin beta 1): PMID 10965019, 14507667, 15459021
- CXCL8 (C-X-C motif chemokine ligand 8): PMID 18307536
- CYP19A1 (cytochrome P450 family 19 subfamily A member 1): PMID 21472143
- CYP26A1 (cytochrome P450 family 26 subfamily A member 1): PMID 18059332
- CYP2A6 (cytochrome P450 family 2 subfamily A member 6): PMID 12115524
- CYP2E1 (cytochrome P450 family 2 subfamily E member 1): PMID 16142352
- CYP7B1 (cytochrome P450 family 7 subfamily B member 1): PMID 17639508
- DAPK1 (death associated protein kinase 1): PMID 15172992
- DDR1 (discoidin domain receptor tyrosine kinase 1): PMID 21552421
- DNMT1 (DNA methyltransferase 1): PMID 17571247
- EEF2 (eukaryotic translation elongation factor 2): PMID 21554491
- EFEMP1 (EGF-like fibulin extracellular matrix protein 1): PMID 17671114
- EGF (epidermal growth factor): PMID 23064031
- EGFR (epidermal growth factor receptor): PMID 20934974, 21541241, 22042947, 2523869, 27720938
- ENO1 (enolase 1): PMID 15378696
- ERBB2 (erb-b2 receptor tyrosine kinase 2): PMID 21673877, 22042947
- ESR1 (estrogen receptor 1): PMID 15639718, 20458558
- ESR2 (estrogen receptor 2): PMID 17639508
- FAT4 (FAT atypical cadherin 4): PMID 22484628
- FGF9 (fibroblast growth factor 9): PMID 20464547
- GAGE1 (G antigen 1): PMID 14991579
- GAST (gastrin): PMID 3952654
- GHRL (ghrelin and obestatin prepropeptide): PMID 21472143
- GKN1 (gastrokine 1): PMID 15378696
- GMPR2 (guanosine monophosphate reductase 2): PMID 15378696
- GPX3 (glutathione peroxidase 3): PMID 21552421
- GRB7 (growth factor receptor bound protein 7): PMID 21552421
- HDAC3 (histone deacetylase 3): PMID 34973135
- HOXA10 (homeobox A10): PMID 21670700
- HRH4 (histamine receptor H4): PMID 22363581
- HSPA8 (heat shock protein family A (Hsp70) member 8): PMID 15378696
- HSPD1 (heat shock protein family D (Hsp60) member 1): PMID 15378696
- ID3 (inhibitor of DNA binding 3): PMID 21552421
- IL1B (interleukin 1 beta): PMID 19028472
- KCNQ1 (potassium voltage-gated channel subfamily Q member 1): PMID 23975432
- KDR (kinase insert domain receptor): PMID 21472143
- KMT2A (lysine methyltransferase 2A): PMID 22484628
- KMT2C (lysine methyltransferase 2C): PMID 22484628
- KRAS (KRas proto-oncogene, GTPase): PMID 11745231, 16247444, 20101149
- KRT20 (keratin 20): PMID 15378696
- KRT8 (keratin 8): PMID 15378696
- MET (MET proto-oncogene, receptor tyrosine kinase): PMID 20934974, 22042947
- MKI67 (marker of proliferation Ki-67): PMID 19028472
- MMP14 (matrix metallopeptidase 14): PMID 21472143
- MPP1 (MAGUK p55 scaffold protein 1): PMID 21552421
- MSLN (mesothelin): PMID 11751476
- MTOR (mechanistic target of rapamycin kinase): PMID 18058806, 33129824
- MUC2 (mucin 2, oligomeric mucus/gel-forming): PMID 12468628
- MYC (MYC proto-oncogene, bHLH transcription factor): PMID 26432044
- NCOA3 (nuclear receptor coactivator 3): PMID 20852035
- NFKB1 (nuclear factor kappa B subunit 1): PMID 19028472
- NOS3 (nitric oxide synthase 3): PMID 21472143
- NR1I2 (nuclear receptor subfamily 1 group I member 2): PMID 21977915
- OGG1 (8-oxoguanine DNA glycosylase): PMID 19336973
- PAWR (pro-apoptotic WT1 regulator): PMID 15877079
- PCNA (proliferating cell nuclear antigen): PMID 19028472
- PGAM1 (phosphoglycerate mutase 1): PMID 15378696
- PGR (progesterone receptor): PMID 15639718
- PHB1 (prohibitin 1): PMID 15378696
- PIK3CA (phosphatidylinositol-4,5-bisphosphate 3-kinase catalytic subunit alpha): PMID 22484628
- PLAU (plasminogen activator, urokinase): PMID 10467400
- PLCE1 (phospholipase C epsilon 1): PMID 20729852
- PPARG (peroxisome proliferator activated receptor gamma): PMID 11034103
- PRKD1 (protein kinase D1): PMID 25240283
- PRL (prolactin): PMID 6280079
- PTEN (phosphatase and tensin homolog): PMID 17909629
- PTGER1 (prostaglandin E receptor 1): PMID 11751431
- PTGS2 (prostaglandin-endoperoxide synthase 2): PMID 10485483, 16820089
- PTPN11 (protein tyrosine phosphatase non-receptor type 11): PMID 26432044
- PYCARD (PYD and CARD domain containing): PMID 16778195
- RAMP2 (receptor activity modifying protein 2): PMID 17671114
- RARB (retinoic acid receptor beta): PMID 14656941
- RASSF1 (Ras association domain family member 1): PMID 15639718
- RELA (RELA proto-oncogene, NF-kB subunit): PMID 34973135
- ROBO1 (roundabout guidance receptor 1): PMID 17671114
- RUNX3 (RUNX family transcription factor 3): PMID 21552421
- SELENBP1 (selenium binding protein 1): PMID 14991897, 15378696
- SERPINA1 (serpin family A member 1): PMID 15378696
- SMARCC1 (SWI/SNF related BAF chromatin remodeling complex subunit C1): PMID 21552421
- SOD2 (superoxide dismutase 2): PMID 12907644
- SPP1 (secreted phosphoprotein 1): PMID 20495387, 21552421
- STAT3 (signal transducer and activator of transcription 3): PMID 19028472, 26432044
- STAT5A (signal transducer and activator of transcription 5A): PMID 20235097, 21552421
- STK11 (serine/threonine kinase 11): PMID 17676035
- SYCP1 (synaptonemal complex protein 1): PMID 14991579
- TCF7L2 (transcription factor 7 like 2): PMID 21892161
- TNF (tumor necrosis factor): PMID 1733439, 19028472
- TNFRSF10A (TNF receptor superfamily member 10a): PMID 21472143
- TP53 (tumor protein p53): PMID 16247444, 7955072
- TP63 (tumor protein p63): PMID 20871597
- TPM3 (tropomyosin 3): PMID 15378696
- TYRP1 (tyrosinase related protein 1): PMID 21552421
- UGT2B17 (UDP glucuronosyltransferase family 2 member B17): PMID 17416778
- VEGFA (vascular endothelial growth factor A): PMID 26432044
- VTI1A (vesicle transport through interaction with t-SNAREs 1A): PMID 21892161

Therapeutic target genes (5):
- TNF (tumor necrosis factor): PMID 1733439, 19028472
- NPPA (natriuretic peptide A): PMID 18225537
- IFNA1 (interferon alpha 1): PMID 17198089
- TGFB1 (transforming growth factor beta 1): PMID 17418594
- TP53 (tumor protein p53): PMID 16247444, 7955072

Disease: Adenocarcinoma
Identifier: MESH:D000230
